ANXA1 (Homo sapiens): relations recorded in MSigDB transcription factor motif sets

ANXA1 has its expression controlled by FOXA2; FOXO4; MEIS1; RFX1; TP53.